# mitotic cohesin complex

Organism: Gallus gallus
Source: Gene Ontology annotations
Aspect: cellular component
Evidence codes: IBA biological aspect of ancestor; IEA electronic annotation

A cohesin complex that mediates sister chromatid cohesion during mitosis; has a subunit composition distinct from that of the meiotic cohesin complex.

Genes annotated directly (6):
- SGO2 (shugoshin 2): part of, IBA
- RAD21 (RAD21 cohesin complex component): part of, IEA
- STAG2 (stromal antigen 2): part of, IEA
- LOC424111 (uncharacterized LOC424111): part of, IBA
- SMC3 (structural maintenance of chromosomes 3): part of, IBA; IEA
- SGO1 (shugoshin 1): part of, IBA

Identifier: GO:0030892
Parent terms: is a cohesin complex
